sickle cell disease
Rattus norvegicus, Rat Genome Database disease ontology annotations

A blood protein disease that is characterized by chronic hemolytic anemia and intermittent vaso-occlusive events that result in tissue ischemia leading to acute and chronic pain as well as organ damage that can affect any organ system, resulting from the replacement of one of the beta-globin subunits in hemoglobin with atypical hemoglobin molecules called hemoglobin S which can distort red blood cells into a sickle or crescent shape. Sickle cell disease subtypes should include a detailed genotypic description for the hemoglobin molecules (e.g., Hb S/S, Hb S/C, Hb S/β0-thalassemia).

Identifier: DOID:0081445
Synonyms: HB SS DISEASE; sickle cell diseases; sickle cell disorder; sickle cell disorders
Parent terms: is a hemoglobinopathy; is a blood protein disease
Child terms with annotated genes: sickle cell anemia (48); Sickle Cell Trait (1)
Evidence codes: ISO sequence orthology

Genes annotated directly (1):
- Hbb-b1 (hemoglobin, beta adult major chain): ISO from OMIM; ISO from ClinVar PMID:10846826

Further genes annotated to more specific terms (47):
Ackr1, Alad, Apob, Bcl11a, C3, Cad, Cd36, Cd40lg, Cfb, Cttn, Cyp2c6, Dhodh, F2, F3, Gch1, Gpx1, Gsr, Gstm1, Gstt1, Hba-a2, Hbe1, Hk1, Hmbs, Hmox1, Hp,
Il10, Il5, Mbl2, Mdm2, Mthfr, Nfe2l2, Nos3, Nppb, Pde9a, Pecam1, Pgf, Pon1, RT1-Bb, Selp, Serpinf1, Slc4a1, Spta1, Tgfb1, Tnf, Umps, Vcam1, Vegfa
